Organism: Homo sapiens
Source: Enrichr library Enrichr Users Contributed Lists 2020
Set type: gene lists contributed by users
Resource: https://maayanlab.cloud/Enrichr

Genes (494):
A1BG AAK1 ACSBG1 ACSL3 ACSL4 ACSM1 ACTR2 ACTR3 ADCY1 ADI1 ADORA2B ADRA1A ADRB1 AFG3L2 AGK AGPAT3 AGPAT4 AGRN AHCYL1 AJUBA AK1 AK4 AK4P3 AKAP9 AKR1C1
AKR1C2 AKR1C3 AKR1C4 AKT1 ALDH1A3 ALDH3A1 ALDH3A2 ALDH7A1 ALOX12 ALPG ALPI ALPL ALPP AMFR AMPD1 ANK1 ANK3 AP3B2 APC APLN ARHGEF12 ARHGEF7 ARIH1 ASB12 ASPRV1
ATP1A1 ATP1B1 ATP2C1 ATP2C2 ATP6V0A2 B3GNT4 B4GALT1 BCL2L11 BCL6 BDKRB2 BHLHE41 BMP7 BOLL BRAF BRD7 BUB1B-PAK6 CACNA1D CACNB2 CALCA CALML4 CAMK2D CASP4 CASP5 CCL11 CCL13
CCL8 CCNB3 CCNL1 CCT6B CD276 CD44 CD69 CDC16 CDK12 CDK19 CDK6 CEP135 CEP70 CEP76 CHDH CHL1 CHP2 CHRM3 CIB1 CLGN CLIP1 CLYBL CNDP2 CNOT8 COL3A1
COL6A6 COL9A2 COL9A3 COMT CORO2A CP CPT2 CRHR1 CRKL CRYZL1 CSH1 CSH2 CSHL1 CSNK1A1 CSNK2A2 CSNK2B CUL2 CUL3 CUL5 CYCS CYLD CYP2C18 CYP2C19 CYP2C9 CYP2D6
CYP2D7 CYP3A5 CYP4F3 DAB2 DCLRE1C DCTN5 DDX10 DDX18 DDX24 DDX3Y DDX42 DERL3 DGKI DHCR7 DHODH DICER1 DLG2 DNAH3 DNAH7 DNAH8 DNAH9 DNAJA4 DNAJB1 DNAJB4 DNALI1
DUSP4 DYNC1H1 DYNC1I1 EARS2 ECM1 EDN1 EFCAB3 EFCAB6 EGR1 EHHADH EIF2S2 EIF5B ELAVL2 ELL3 EPM2A ERC1 ERCC1 ERCC4 ERCC6 ERN1 ETS2 ETV6 EXOSC7 F2RL1 F5
FAS FASN FBP1 FBXL20 FBXO15 FBXO2 FBXO32 FDPS FFAR1 FGFR4 FHIT FNBP1 FOXA1 FXN GAL GAN GATA3 GATM GCSH GDNF GH1 GH2 GLDC GLP1R GLS
GMDS GNAI1 GNAL GNB4 GNG12 GNG7 GOSR2 GPR176 GRB10 GRIA4 GRIN2C GSR GSTT1 GTF2E2 HAO2 HCAR2 HCAR3 HECTD1 HELQ HIP1 HIPK2 HMGCS2 HMMR HNRNPD HNRNPM
HNRNPU HOPX HSD17B12 HSPA9 IDE IL18 IL7 IMPDH2 INPP4A INPP5B IREB2 IRF4 IRF5 ISLR2 ITGB1 ITGB4 ITGB8 ITPR1 JAK2 KCNN3 KHDRBS1 KIF1B KIF3C KLF4 KLHL20
KNG1 KRT10 KRT18 KRT8 LARP7 LEPR LGR6 LIAS LINC02210-CRHR1 LPIN1 LRFN4 LRPAP1 LRPPRC LRRC10B LRRC19 LRRC2 LRRC8B LRRTM1 LUM MAP1LC3A MAP2K7 MAPK1 MAT2A MB MCL1
MDK MDM2 MED17 MED28 MEIS1 MMP14 MOGAT1 MYB MYL6 MYLK3 MYO19 MYO1C NAA38 NACA NALCN NBN NCOA3 NCOR1 NDEL1 NDUFS1 NFATC3 NFE2L2 NFYA NIN NME4
NME5 NMRAL1 NMU NOS1 NOTCH3 NPAS2 NPR2 NR4A2 NRG2 NSDHL NTPCR NUMA1 NUP50 OCA2 OCLN OGG1 OIP5 OPA3 OTUD7B PAK6 PAPOLG PARP2 PBX1 PC PCSK6
PCSK7 PDE4D PDE6B PDGFB PDHA1 PDHA2 PDHB PDLIM5 PEBP1 PENK PER2 PHKA1 PIAS2 PIK3C2B PIK3C3 PIK3CB PKNOX1 PLCB1 PLCD3 PLCG2 PLG PLRG1 PML PNLIP PNPLA3
POLH POLR2D POLR3B POLR3D POLR3H PPARA PPIG PPL PPM1F PPM1K PPM1L PPME1 PRKACB PRKG2 PRKX PRKY PRPF38A PSEN1 PTGS1 PTPN1 PTPRG RAB1A RAB40C RAD1 RAD50
RAF1 RAMP3 RAP2A RARG RBKS RBM22 RDH11 RHEBL1 RHOT1 RHOU RNF213 RNF34 RNF41 ROCK1 RPAP2 RPL35A RPL36A RPS24 RPS27A RPS27L RSRC1 RTN4IP1 RUNX1T1 RUNX3 RXRA
S1PR3 SAT1 SCCPDH SCN4A SCN4B SDC3 SDR16C5 SDR42E1 SDS SEC61A2 SH3RF1 SHANK2 SIAH2 SIN3A SLC22A4 SLC26A3 SLC2A8 SLC6A4 SLC9A1 SMARCB1 SMC3 SMC5 SOX9 SPSB2 SPTBN4
SREBF1 SRPK2 SRSF10 SRSF5 STK3 STX16 STX2 SUCLG1 SUCLG2 SULT1A1 SULT1A2 SULT1A3 SULT1A4 SULT4A1 SYNJ1 SYNJ2 TAF5 TAS2R19 TAS2R20 TAS2R30 TAS2R31 TAS2R33 TAS2R36 TAS2R40 TAS2R43
TAS2R45 TAS2R46 TAS2R50 TBX3 TCEA1 TCF7L2 TESC TF TFDP2 THBS1 TKT TLR1 TNF TNFAIP8 TPI1 TPX2 TRAF6 TRIM24 TRMT1L TUBAL3 TXNDC9 TYRO3 TYRP1 UBE2Q1 UBE4B
UBR4 UCKL1 UQCRC2 USP43 UTP18 VASN VCL VIPR2 VPS35 WASF1 WDFY2 WLS WNT16 WNT5B WNT7B XYLB YME1L1 ZNRF1 ZW10

Gene set: hub gene for small and intermediate psoriasis
